iModulon: Unchar-7 iModulon
Species: Pseudomonas putida KT2440
Database: iModulonDB, dataset precise321
Function: Galactose ALE specific
Category: Uncharacterized
Method: independent component analysis of an RNA expression compendium
Expression variance explained: 0.83%

Member genes:
- PP_5421: conserved protein of unknown function [Replication, recombination and repair]
- PP_0014: putative transposase [Replication, recombination and repair]
- PP_0015: putative transposon protein [Function unknown]
- PP_0016: conserved hypothetical protein [Function unknown]
- PP_0023: conserved hypothetical protein
- PP_0026: putative cobalt/cadmium/zinc exporter [Inorganic ion transport and metabolism]
- PP_5422: hypothetical protein
- PP_0035: putative bactoprenol-linked glycose transferase [Function unknown]
- PP_0036: putative transcriptional regulator [Transcription]
- oprP (PP_0037): porin P [Inorganic ion transport and metabolism]
- czcR-II (PP_0047): response regulator [Transcription]
- PP_0541: Acetyltransferase, GNAT family [Transcription]
- PP_0730: conserved protein of unknown function [Nucleotide transport and metabolism]
- pcs (PP_0731): phosphatidylcholine synthase
- PP_0782: conserved protein of unknown function [Function unknown]
- PP_0784: conserved protein of unknown function
- PP_0831: hypothetical protein [Post-translational modification, protein turnover, and chaperones]
- PP_1201: conserved exported protein of unknown function [Intracellular trafficking, secretion, and vesicular transport]
- PP_1202: putative enzyme involved in modification of phospholipids [Function unknown]
- gcd (PP_1444): quinoprotein glucose dehydrogenase [Carbohydrate transport and metabolism]
- oprB-II (PP_1445): carbohydrate-selective porin [Cell wall/membrane/envelope biogenesis]
- PP_1662: conserved protein of unknown function
- purU-III (PP_1943): formyltetrahydrofolate deformylase [Nucleotide transport and metabolism]
- PP_1944: putative Aminomethyltransferase [Amino acid transport and metabolism]
- PP_1947: conserved protein of unknown function [Amino acid transport and metabolism]
- PP_1948: Benzaldehyde dehydrogenase [Energy production and conversion]
- PP_2240: putative ABC efflux transporter, permease/ATP-binding protein [Function unknown]
- PP_2277: conserved protein of unknown function
- PP_2278: conserved protein of unknown function
- PP_5512: protein of unknown function
- PP_2610: conserved protein of unknown function [Signal transduction mechanisms]
- PP_2611: membrane protein of unknown function
- PP_2612: conserved membrane protein of unknown function
- PP_2613: conserved protein of unknown function [Function unknown]
- vgrG-I (PP_2614): type 6 secretion system protein [Intracellular trafficking, secretion, and vesicular transport]
- hcpC-I (PP_2615): hemolysin-coregulated protein [Function unknown]
- PP_2616: conserved protein of unknown function [Function unknown]
- PP_2617: conserved protein of unknown function [Function unknown]
- PP_2618: conserved exported protein of unknown function [Cell cycle control, cell division, chromosome partitioning]
- PP_2619: FHA domain protein [Signal transduction mechanisms]
- PP_2620: conserved protein of unknown function [Function unknown]
- PP_2621: conserved protein of unknown function [Function unknown]
- PP_2622: conserved protein of unknown function [Function unknown]
- PP_2623: conserved protein of unknown function [Function unknown]
- PP_2624: conserved protein of unknown function [Function unknown]
- PP_2625: conserved exported protein of unknown function [Function unknown]
- PP_2626: conserved protein of unknown function [Function unknown]
- PP_2627: conserved membrane protein of unknown function [Cell motility]
- mgtA (PP_2645): magnesium transporter, ATP-dependent [Inorganic ion transport and metabolism]
- PP_2646: conserved protein of unknown function [Amino acid transport and metabolism]
- PP_2828: conserved protein of unknown function
- PP_2829: Transcriptional regulator, GntR family [Transcription]
- PP_2906: Sensor histidine kinase [Signal transduction mechanisms]
- PP_2907: DNA-binding response regulator [Transcription]
- PP_3018: conserved protein of unknown function
- PP_5583: conserved protein of unknown function
- PP_3110: protein of unknown function [Cell wall/membrane/envelope biogenesis]
- PP_5584: protein of unknown function
- PP_3468: conserved protein of unknown function
- PP_3471: conserved protein of unknown function [Cell wall/membrane/envelope biogenesis]
- PP_3676: conserved protein of unknown function
- PP_3677: conserved protein of unknown function [Replication, recombination and repair]
- PP_5610: protein of unknown function
- PP_3678: conserved protein of unknown function [Replication, recombination and repair]
- PP_5611: putative transcriptional regulator [Transcription]
- PP_5612: protein of unknown function
- mrdA-I (PP_3741): transpeptidase (penicillin-binding protein 2) [Cell wall/membrane/envelope biogenesis]
- PP_4071: conserved membrane protein of unknown function [Cell motility]
- PP_4072: conserved protein of unknown function [Function unknown]
- PP_4073: conserved exported protein of unknown function [Function unknown]
- PP_4074: conserved protein of unknown function [Function unknown]
- PP_4076: conserved protein of unknown function [Function unknown]
- PP_4077: conserved protein of unknown function [Function unknown]
- PP_4078: conserved protein of unknown function [Function unknown]
- PP_4079: conserved protein of unknown function [Function unknown]
- PP_4080: conserved protein of unknown function [Function unknown]
- PP_4081: putative type 4/6 secretion system [Function unknown]
- hcpC-II (PP_4082): hemolysin-coregulated protein [Function unknown]
- PP_5652: conserved protein of unknown function, phage origin [Function unknown]
- PP_5654: putative phosphotriesterase [Function unknown]
- PP_5655: protein of unknown function [Cell wall/membrane/envelope biogenesis]
- PP_4094: conserved protein of unknown function [Function unknown]
- PP_5666: putative microcin B17-like processing protein, McbB family
- PP_5667: putative microcin B17-like-processing protein, McbC family [Energy production and conversion]
- PP_4240: putative Microcin b17 processing protein mcbd [Function unknown]
- PP_5668: conserved membrane protein of unknown function
- PP_5669: ABC transporter related [Defense mechanisms]
- PP_4242: conserved protein of unknown function with Rhs repeat-associated core domain [Cell wall/membrane/envelope biogenesis]
- PP_4349: conserved protein of unknown function
- PP_4350: Aminotransferase, class V, NifS/IscS family [Amino acid transport and metabolism]
- PP_5673: putative D-alanine--D-alanine ligase [Nucleotide transport and metabolism]
- PP_4387: conserved exported protein of unknown function
- flgE (PP_4388): Flagellar hook protein FlgE [Cell motility]
- flgD (PP_4389): Flagellar basal-body rod modification protein FlgD [Cell motility]
- flgC (PP_4390): flagellar basal-body rod protein FlgC [Cell motility]
- flgB (PP_4391): flagellar basal-body rod protein FlgB [Cell motility]
- PP_4406: conserved protein of unknown function
- PP_4407: putative Gamma-aminobutyrate transporter [Amino acid transport and metabolism]
- PP_4409: Site-specific recombinase, phage integrase family [Replication, recombination and repair]
- PP_4410: conserved protein of unknown function
- PP_5674: conserved protein of unknown function
- PP_4424: Uncharacterized HTH-type transcriptional regulator y4tD [Transcription]
- PP_5685: protein of unknown function
- PP_4451: conserved protein of unknown function [Function unknown]
- PP_5686: protein of unknown function
- PP_5687: putative permease of the major facilitator superfamily [Amino acid transport and metabolism]
- PP_4461: Major facilitator family transporter [Amino acid transport and metabolism]
- PP_4462: putative 4-hydroxy-4-methyl-2-oxoglutarate aldolase [Coenzyme transport and metabolism]
- PP_4463: Carbon-nitrogen hydrolase family protein [Function unknown]
- PP_4464: Transcriptional regulator, LysR family [Transcription]
- PP_4465: putative Porin [Function unknown]
- PP_5689: conserved protein of unknown function
- PP_4775: conserved protein of unknown function
- PP_5238: conserved protein of unknown function [Function unknown]
- PP_5726: conserved protein of unknown function [Cell wall/membrane/envelope biogenesis]
- PP_5727: protein of unknown function
- PP_5407: Transposition protein, TnsD-related protein [Replication, recombination and repair]
